PM20D2
Homo sapiens, miEAA, miRTarBase mature

microRNAs (41):
hsa-miR-4786-5p, hsa-miR-340-3p, hsa-miR-629-3p, hsa-miR-21-5p, hsa-miR-193b-3p, hsa-miR-4500, hsa-let-7i-5p, hsa-miR-380-3p, hsa-miR-548ax, hsa-miR-515-5p, hsa-miR-8061, hsa-miR-548s, hsa-miR-6792-5p, hsa-miR-889-3p, hsa-miR-3190-5p, hsa-let-7a-5p, hsa-miR-6827-3p, hsa-miR-519e-5p, hsa-miR-379-3p, hsa-miR-548ao-5p, hsa-miR-5585-5p, hsa-miR-202-3p, hsa-let-7e-5p, hsa-miR-203a-3p, hsa-let-7c-5p,
hsa-miR-5583-3p, hsa-miR-4760-5p, hsa-miR-190b-5p, hsa-miR-4307, hsa-miR-190a-5p, hsa-miR-4495, hsa-miR-411-3p, hsa-let-7b-5p, hsa-miR-4458, hsa-miR-3926, hsa-let-7f-5p, hsa-miR-4517, hsa-miR-98-5p, hsa-let-7d-5p, hsa-let-7g-5p, hsa-miR-4684-5p
